Organism: Xenopus tropicalis
Source: Gene Ontology annotations
Aspect: cellular component
Evidence codes: IBA biological aspect of ancestor

Genes annotated directly (1):
- prpf18 (pre-mRNA processing factor 18): part of, IBA

GO term: U2-type post-spliceosomal complex
A spliceosomal complex that is formed following the second splicing event and contains the spliced product, the excised intron, and three snRNPs, U5, U2 and U6.
Identifier: GO:0071021
Synonyms: major post-spliceosomal complex
Parent terms: is a U2-type spliceosomal complex; is a post-spliceosomal complex
